Organism: Homo sapiens
Source: Harmonizome dataset HMDB Metabolites of Enzymes
Set type: metabolite
Association: protein-metabolite associations by manual literature curation
Measurement: association by literature curation

Genes (34):
APOA1, APOA4, APOA5, APOB, APOC3, APOE, CD36, CEL, CES1, CETP, CPT1A, CPT1B, CPT2, DGAT1, DGAT2, LIPA, LIPC, LIPE, LIPF, LIPG, LPL, MGLL, MOGAT1, MOGAT2, MOGAT3,
MTTP, P4HB, PLB1, PNLIP, PNLIPRP1, PNLIPRP2, PNPLA3, PNPLA4, SLC27A1

Gene set: TG(20:2n6/22:1(13Z)/22:2(13Z,16Z))
Link: http://www.hmdb.ca/metabolites/HMDB53436
